Organism: Homo sapiens
Source: ChEA3 tissue library, ovary
Content: genes co-expressed with the factor in samples of this tissue

Co-expressed genes (300):
UBE2H FNBP1L EHF VLDLR PREX2 KIAA1217 VTCN1 RP11-507K12.1 PAX8 C1orf198 TRIM2 KIAA1671 COL9A2 NF1 MACROD2 PTPN14 IL20RA RNF103 PREPL MYLK AGO1 TGOLN2 LGR5 WFDC2 CD24
ZNF248 CHMP1B2P NFIB CYP4X1 PCDH7 SORT1 APOL1 HIVEP2 MEX3A NYNRIN MFGE8 SPON1 SHROOM3 FKBP9 NBEAL1 VAV3 PTGFRN WLS BICRAL HOOK1 UTRN RNF144B CHD6 FZD1 MACF1
NUAK2 RIMOC1 EFCAB14 SRGAP3 GPR161 WDFY3 BCL9 PTGS1 RHEX KDM5B PXDN CEP70 CDH18 TRAK1 TTC28 MYO10 IRF2BP2 SOX17 CCDC146 ITM2B RNF38 QSOX1 METTL24 PRDM2 RPS6KA2
MLPH TMEM47 MFAP5 LAMC1 ZNFX1 FKBP1AP2 PATJ SLC49A4 SLC34A2 ARHGAP29 EYA2 MIMS2 ZNF608 NRCAM SLC2A12 CCNG2 ENTPD3 BMP7 UBXN2B ECRG4 KIRREL1 AFF1 WWTR1 PLEKHG1 DCDC2
RP11-560O20.1 APCDD1 FAM171A1 KMT2A LRRN1 ELK4 INO80D RASSF10 CYBRD1 LNPK TXNP5 ARFGEF3 STON1 RALGAPB AHCYL1 GOLGB1 GUCY1B1 MYH10 DSCR4 TNFSF10 COL6A1 SYNE2 RBMS2 GRB7 NDRG1
GPRC5B SH3BP4 PIGR ASXL2 FARP1 FHDC1 ADGRL4 CTNND1 ARFGEF2 PALLD RP11-129G17.2 MMP2 ARHGEF17 RP11-740N7.3 CIAO2AP2 LRIG1 CPEB2 AC013410.2 WASL GTF2I CP PBXIP1 THSD4 IL12A RP11-288C17.1
ASNSP3 TGFB2 CACHD1 GFPT1 PER3 ADAMTS15 ZNF512 FAM43A LRIG3 ANKRD65 WNT7A ANKEF1 CENPVL1 RP11-141O19.1 RP11-655M14.14 GTF2IP4 TLN2 KAZN MAP4K3 ADNP ADCYAP1R1 RAB11FIP4 PGM2L1 RNF152 RP11-366M4.8
RP11-311B14.1 LSM14A SPMIP2 CDKN2B BRDTP1 MMP7 PIK3R3 ITGB8 ZNF33A EPHA4 DENND4C PPP1CB PUM1 RNF150 OCLN CDKL2 PELI2 NAALADL2 RNASET2 PTH2R ZBTB20 ADD3 VEZF1 RP11-300D11.3 TULP4
TANC1 SHANK2 KIDINS220 ATP2B2 LAMA5 MYOF MTATP6P22 COL1A1 RP11-427P5.2 LRRN2 SNTB1 ARNT2 KMT2C ARSJ PLXNB1 KIAA0232 NKX2-4 PCDHB5 ITGB3 GRIK3 MTURN TC2N MYSM1 FILIP1 GGT7
C1QTNF3-AMACR NFE2L2 VPS13C AC009237.11 NFIA KCNJ16 KLHL14 CADPS2 FNDC3B RP11-51E20.1 USP54 RAI2 ZC3H11A ERBB4 GDF5 RP11-432L12.1 PDIA3 AC007919.18 FGF18 GPRC5C PCDHGA7 MIPEPP2 RP11-702H23.2 WDR91 TMCC3
PLAAT4 EPHB6 IGKJ5 CDH3 ETV6 FAM110C CLINT1 LYPD6 VANGL2 USP34 FZD10 DLG3 AC018892.3 RP6-60B16.1 TRBV13 MARF1 DMRT1 HBBP1 CDCP1 LMO3 NUS1P2 PRICKLE1 MID1 RPL39P40 COL12A1
SMARCA2 MINDY2 GJB2 KLF3 HES1 COPA PCDHB12 HELZ ARHGEF3 TET1 CMTM4 PKP4 KLHL24 SNTB2 SEC24D LIMS3 STON2 CNTN1 LAMA4 ATP2C1 ASH1L SFT2D2 DYRK3 MYO5C FGFRL1

Transcription factor: GLIS3 (GLIS family zinc finger 3)
